# ovulation cycle (GO:0042698)

Organism: Mus musculus
Source: miEAA, GO Annotations indirect mature

microRNAs (33):
- mmu-miR-19b-3p
- mmu-miR-152-3p
- mmu-miR-669c-3p
- mmu-miR-130b-3p
- mmu-miR-343
- mmu-miR-30c-5p
- mmu-miR-3088-3p
- mmu-miR-1930-5p
- mmu-miR-466f-3p
- mmu-miR-466q
- mmu-miR-433-3p
- mmu-miR-1903
- mmu-miR-301b-3p
- mmu-miR-129-5p
- mmu-miR-1942
- mmu-miR-301a-3p
- mmu-miR-3473c
- mmu-miR-148a-3p
- mmu-miR-760-3p
- mmu-miR-5101
- mmu-miR-672-3p
- mmu-miR-1896
- mmu-miR-130a-3p
- mmu-miR-19a-3p
- mmu-miR-148b-3p
- mmu-miR-3064-5p
- mmu-miR-34b-5p
- mmu-miR-30a-5p
- mmu-miR-7b-5p
- mmu-miR-3085-3p
- mmu-miR-128-3p
- mmu-miR-467f
- mmu-miR-149-5p
